Set: nascent
Organism: Homo sapiens
Source: Harmonizome dataset GeneRIF Biological Term Annotations
Set type: biological term
Association: gene-biological term associations from literature-supported statements describing functions of genes
Measurement: association by literature curation

Genes (97):
- TXLNG (taxilin gamma)
- INSM1 (INSM transcriptional repressor 1)
- DSP (desmoplakin)
- FOS (Fos proto-oncogene, AP-1 transcription factor subunit)
- TRAPPC2 (trafficking protein particle complex subunit 2)
- TEFM (transcription elongation factor, mitochondrial)
- APOA2 (apolipoprotein A2)
- NAA25 (N-alpha-acetyltransferase 25, NatB auxiliary subunit)
- NUS1 (NUS1 dehydrodolichyl diphosphate synthase subunit)
- MDM2 (MDM2 proto-oncogene)
- APOA1 (apolipoprotein A1)
- ACTG1 (actin gamma 1)
- ERAL1 (Era like 12S mitochondrial rRNA chaperone 1)
- TCEA2 (transcription elongation factor A2)
- CTDP1 (CTD phosphatase 1)
- PTK2 (protein tyrosine kinase 2)
- ATM (ATM serine/threonine kinase)
- ABCG1 (ATP binding cassette subfamily G member 1)
- CD4 (CD4 molecule)
- TTN (titin)
- MDM4 (MDM4 regulator of p53)
- CDKN1B (cyclin dependent kinase inhibitor 1B)
- LIPG (lipase G, endothelial type)
- APOBEC3G (apolipoprotein B mRNA editing enzyme catalytic subunit 3G)
- STIL (STIL centriolar assembly protein)
- MAPK8IP3 (mitogen-activated protein kinase 8 interacting protein 3)
- SEMA3A (semaphorin 3A)
- PIP5K1C (phosphatidylinositol-4-phosphate 5-kinase type 1 gamma)
- DNAJC2 (DnaJ heat shock protein family (Hsp40) member C2)
- CCND1 (cyclin D1)
- GRIA1 (glutamate ionotropic receptor AMPA type subunit 1)
- BCS1L (BCS1 ubiquinol-cytochrome c reductase complex chaperone)
- TFF1 (trefoil factor 1)
- TRPV4 (transient receptor potential cation channel subfamily V member 4)
- RHOA (ras homolog family member A)
- MICA (MHC class I polypeptide-related sequence A)
- BACE1 (beta-secretase 1)
- SAR1A (secretion associated Ras related GTPase 1A)
- SOD1 (superoxide dismutase 1)
- XRN2 (5'-3' exoribonuclease 2)
- MTOR (mechanistic target of rapamycin kinase)
- RALB (RAS like proto-oncogene B)
- RPL7 (ribosomal protein L7)
- RAB27A (RAB27A, member RAS oncogene family)
- ERBB3 (erb-b2 receptor tyrosine kinase 3)
- EDEM1 (ER degradation enhancing alpha-mannosidase like protein 1)
- BST2 (bone marrow stromal cell antigen 2)
- CRYAB (crystallin alpha B)
- RNPS1 (RNA binding protein with serine rich domain 1)
- CCS (copper chaperone for superoxide dismutase)
- GRIA2 (glutamate ionotropic receptor AMPA type subunit 2)
- DPYSL2 (dihydropyrimidinase like 2)
- FANCD2 (FA complementation group D2)
- ABCA1 (ATP binding cassette subfamily A member 1)
- PLA2G4A (phospholipase A2 group IVA)
- MEPCE (methylphosphate capping enzyme)
- ITLN1 (intelectin 1)
- NR3C1 (nuclear receptor subfamily 3 group C member 1)
- SORBS1 (sorbin and SH3 domain containing 1)
- SCTR (secretin receptor)
- CRK (CRK proto-oncogene, adaptor protein)
- STT3A (STT3 oligosaccharyltransferase complex catalytic subunit A)
- CSF1R (colony stimulating factor 1 receptor)
- ZFYVE9 (zinc finger FYVE-type containing 9)
- APOB (apolipoprotein B)
- F7 (coagulation factor VII)
- RNU1-1 (RNA, U1 small nuclear 1)
- CDC6 (cell division cycle 6)
- HCK (HCK proto-oncogene, Src family tyrosine kinase)
- PTGS2 (prostaglandin-endoperoxide synthase 2)
- SNCA (synuclein alpha)
- CDH1 (cadherin 1)
- NAA20 (N-alpha-acetyltransferase 20, NatB catalytic subunit)
- GSN (gelsolin)
- RARRES2 (retinoic acid receptor responder 2)
- POLK (DNA polymerase kappa)
- EXOC7 (exocyst complex component 7)
- PPFIA1 (PPFI scaffold protein A1)
- DYNLL2 (dynein light chain LC8-type 2)
- RNF41 (ring finger protein 41)
- HPRT1 (hypoxanthine phosphoribosyltransferase 1)
- NACA (nascent polypeptide associated complex subunit alpha)
- DROSHA (drosha ribonuclease III)
- POLR1E (RNA polymerase I subunit E)
- XBP1 (X-box binding protein 1)
- NCKIPSD (NCK interacting protein with SH3 domain)
- NDEL1 (nudE neurodevelopment protein 1 like 1)
- GYG1 (glycogenin 1)
- SEC61A1 (SEC61 translocon subunit alpha 1)
- TLN1 (talin 1)
- RBMXL2 (RBMX like 2)
- ATF4 (activating transcription factor 4)
- CORO1A (coronin 1A)
- PXN (paxillin)
- SRSF1 (serine and arginine rich splicing factor 1)
- DIAPH2 (diaphanous related formin 2)
- CASP3 (caspase 3)
